Gene set: ubiquitin-dependent protein catabolic process (GO:0006511)
Species: Saccharomyces cerevisiae
Database: YeastEnrichr library GO Biological Process 2018
Set type: genes annotated to a Gene Ontology biological process

Genes (66):
- APC11 (anaphase promoting complex subunit 11)
- ATE1 (arginyltransferase)
- BRO1 (Bro1p)
- BSD2 (Bsd2p)
- CDC31 (centrin)
- CDC4 (SCF ubiquitin ligase complex subunit CDC4)
- CUL3 (cullin CUL3)
- CUZ1 (Cuz1p)
- DEF1 (DNA damage-responsive RNA polymerase-degradation factor DEF1)
- DIA2 (DNA-binding SCF ubiquitin ligase subunit DIA2)
- DMA1 (ubiquitin-conjugating protein DMA1)
- DMA2 (ubiquitin-conjugating protein DMA2)
- ELA1 (elongin A)
- ELC1 (elongin C)
- FYV10 (glucose-induced degradation complex subunit FYV10)
- HEL1 (E3 ubiquitin-protein ligase HEL1)
- HRT1 (SCF ubiquitin ligase complex subunit HRT1)
- HUL5 (ubiquitin-ubiquitin ligase HUL5)
- NAS2 (Nas2p)
- PRE1 (proteasome core particle subunit beta 4)
- PRE10 (proteasome core particle subunit alpha 7)
- PRE2 (proteasome core particle subunit beta 5)
- PRE3 (proteasome core particle subunit beta 1)
- PRE4 (proteasome core particle subunit beta 7)
- PRE5 (proteasome core particle subunit alpha 6)
- PRE6 (proteasome core particle subunit alpha 4)
- PRE7 (proteasome core particle subunit beta 6)
- PRE8 (proteasome core particle subunit alpha 2)
- PRE9 (proteasome core particle subunit alpha 3)
- PSH1 (ubiquitin-protein ligase PSH1)
- RAD16 (DNA repair protein RAD16)
- RAD6 (E2 ubiquitin-conjugating protein RAD6)
- RAD7 (UV-damaged DNA-binding protein RAD7)
- RKR1 (ubiquitin-protein ligase RKR1)
- RMD5 (ubiquitin-protein ligase RMD5)
- RPT1 (proteasome regulatory particle base subunit RPT1)
- RPT2 (proteasome regulatory particle base subunit RPT2)
- RPT3 (proteasome regulatory particle base subunit RPT3)
- RPT5 (proteasome regulatory particle base subunit RPT5)
- RPT6 (proteasome regulatory particle base subunit RPT6)
- RSP5 (NEDD4 family E3 ubiquitin-protein ligase)
- SEM1 (proteasome regulatory particle lid subunit SEM1)
- SHP1 (protein phosphatase regulator SHP1)
- SKP1 (SCF ubiquitin ligase subunit SKP1)
- SLX5 (SUMO-targeted ubiquitin ligase complex subunit SLX5)
- SNF7 (ESCRT-III subunit protein SNF7)
- SNF8 (ESCRT-II subunit protein SNF8)
- SRN2 (ESCRT-I subunit protein SRN2)
- STP22 (ubiquitin-binding ESCRT-I subunit protein STP22)
- TOM1 (E3 ubiquitin-protein ligase TOM1)
- UBA1 (E1 ubiquitin-activating protein UBA1)
- UBC1 (E2 ubiquitin-conjugating protein UBC1)
- UBC4 (E2 ubiquitin-conjugating protein UBC4)
- UBC5 (E2 ubiquitin-conjugating protein UBC5)
- UBP14 (ubiquitin-specific protease UBP14)
- UBP2 (ubiquitin-specific protease UBP2)
- UBX2 (Ubx2p)
- UBX5 (DNA protein crosslink repair co-factor UBX5)
- UBX6 (Ubx6p)
- UBX7 (Ubx7p)
- VPS20 (ESCRT-III subunit protein VPS20)
- VPS24 (ESCRT-III subunit protein VPS24)
- VPS25 (ESCRT-II subunit protein VPS25)
- VPS28 (ESCRT-I subunit protein VPS28)
- YIL001W (uncharacterized protein)
- YRB1 (Ran GTPase-binding protein YRB1)
